Relations of Homo sapiens POLR3H in curated interaction databases, through Pathway Commons

POLR3H interacts with APPL2 (BioGRID) [PMID 35271311]; ATPAF2 (IntAct/BioGRID) [PMID 32296183]; BBS9 (BioGRID) [PMID 33961781]; BCAS3 (BioGRID) [PMID 33961781]; BCAS4 (BioGRID) [PMID 33961781]; BDP1 (BioGRID) [PMID 35271311]; CDC42EP4 (BioGRID) [PMID 17643375]; CDK2 (IntAct/BioGRID) [PMID 26186194, 28514442, 33961781]; CEP290 (BioGRID) [PMID 33961781]; CHM (IntAct) [PMID 19615732]; CRCP (IntAct/BioGRID/HPRD) [PMID 12391170, 22939629, 24981860, 33558764, 33558766, 33961781 and 1 more]; CUL1 (BioGRID) [PMID 35271311]; DNAAF10 (BioGRID) [PMID 24981860]; DPP9 (BioGRID) [PMID 33961781]; ELAVL2 (IntAct/BioGRID) [PMID 28514442, 33961781]; GNL2 (BioGRID) [PMID 35831314]; GPN1 (BioGRID) [PMID 33961781]; GPN3 (IntAct/BioGRID) [PMID 26186194, 28514442, 33961781]; HMG20B (BioGRID) [PMID 22939629]; HSF1 (BioGRID) [PMID 33961781]; HSPA14 (BioGRID) [PMID 33961781]; HSPA5 (BioGRID) [PMID 17643375]; IDH1 (BioGRID) [PMID 33961781]; KIF3B (BioGRID) [PMID 35831314]; MBIP (BioGRID) [PMID 33961781].
POLR3H interacts with MED4 (BioGRID) [PMID 24981860]; MYZAP (BioGRID) [PMID 24981860]; PCBP2 (BioGRID) [PMID 17643375]; PCNA (IntAct) [PMID 26030842]; PDCL (BioGRID) [PMID 35831314]; PDRG1 (BioGRID) [PMID 24981860]; PEX14 (BioGRID) [PMID 33961781]; PEX5 (BioGRID) [PMID 33961781]; PFDN2 (BioGRID) [PMID 24981860]; PFDN6 (BioGRID) [PMID 24981860]; PGR (BioGRID) [PMID 33961781]; PIH1D1 (BioGRID) [PMID 24981860]; POLA1 (BioGRID) [PMID 33961781]; POLR1A (BioGRID) [PMID 24981860]; POLR1B (BioGRID) [PMID 24981860]; POLR1C (IntAct/BioGRID) [PMID 22939629, 24981860, 26344197, 28514442, 33558764, 33558766 and 2 more]; POLR1D (IntAct/BioGRID) [PMID 17643375, 22939629, 24981860, 26344197, 33558764, 33558766 and 2 more]; POLR1E (BioGRID) [PMID 24981860]; POLR1G (BioGRID) [PMID 24981860]; POLR1H (BioGRID) [PMID 24981860]; POLR2A (BioGRID) [PMID 24981860]; POLR2B (BioGRID) [PMID 24981860]; POLR2C (BioGRID) [PMID 24981860]; POLR2D (BioGRID) [PMID 24981860]; POLR2E (IntAct/BioGRID) [PMID 22939629, 24981860, 26344197, 28514442, 33558764, 33558766 and 2 more].
POLR3H interacts with POLR2F (IntAct/BioGRID) [PMID 24981860, 26496610, 33558764, 33558766, 33961781, 35271311]; POLR2G (BioGRID) [PMID 24981860]; POLR2H (IntAct/BioGRID) [PMID 17643375, 22939629, 24981860, 33558764, 33558766, 33961781 and 1 more]; POLR2I (BioGRID) [PMID 24981860]; POLR2J (BioGRID) [PMID 24981860]; POLR2K (IntAct/BioGRID) [PMID 24981860, 33558764, 33558766, 35271311]; POLR2L (IntAct/BioGRID) [PMID 24981860, 33558764, 33558766, 33961781, 35271311]; POLR2M (BioGRID) [PMID 24981860]; POLR3A (IntAct/BioGRID) [PMID 17643375, 22939629, 24981860, 26344197, 33558764, 33558766 and 3 more]; POLR3B (IntAct/BioGRID) [PMID 17643375, 22939629, 24981860, 26344197, 33558764, 33558766 and 4 more]; POLR3C (IntAct/BioGRID) [PMID 17643375, 22939629, 26344197, 33558764, 33558766, 33961781 and 1 more]; POLR3D (IntAct/BioGRID) [PMID 12391170, 17643375, 22939629, 24981860, 26186194, 28514442 and 4 more]; POLR3E (IntAct/BioGRID) [PMID 17643375, 24981860, 26344197, 26496610, 28514442, 33558764 and 4 more]; POLR3F (IntAct/BioGRID) [PMID 26344197, 33558764, 33558766, 33961781, 35271311, 35831314]; POLR3G (IntAct/BioGRID) [PMID 17643375, 26344197, 33558764, 33558766, 33961781, 35271311 and 1 more]; POLR3GL (IntAct/BioGRID) [PMID 28514442, 33961781, 35271311, 35831314]; POLR3K (IntAct/BioGRID) [PMID 24981860, 33558764, 33558766, 33961781]; PRIM1 (BioGRID) [PMID 33961781]; PRIM2 (BioGRID) [PMID 33961781]; RAE1 (BioGRID) [PMID 19615732]; RFX7 (BioGRID) [PMID 33961781]; RNF20 (BioGRID) [PMID 33961781]; RNF40 (BioGRID) [PMID 33961781]; RPAP2 (BioGRID) [PMID 24981860]; RPAP3 (BioGRID) [PMID 24981860].
POLR3H interacts with RPRD1A (BioGRID) [PMID 24981860]; RPRD1B (BioGRID) [PMID 24981860]; RPRD2 (BioGRID) [PMID 24981860]; RPTOR (BioGRID) [PMID 33961781]; RYBP (IntAct/BioGRID) [PMID 34316702]; SAMHD1 (BioGRID) [PMID 33961781]; SNX17 (BioGRID) [PMID 33961781]; TBP (BioGRID) [PMID 35271311]; TRMT1L (BioGRID) [PMID 35271311]; UBE2M (BioGRID) [PMID 33961781]; UPRT (BioGRID) [PMID 33961781]; URI1 (BioGRID) [PMID 24981860]; UXT (BioGRID) [PMID 24981860]; VSIG8 (BioGRID) [PMID 33961781]; WDR62 (BioGRID) [PMID 35271311]; XRN1 (BioGRID) [PMID 33961781]; YWHAE (BioGRID) [PMID 17643375].
POLR3H is affected by magnesium(2+) (IntAct) [PMID 14681455, 33558764, 35133940]; zinc(2+) (IntAct) [PMID 14681455, 33558764, 35133940].
POLR3H is in a complex with CRCP (IntAct) [PMID 14681455, 33558764, 35133940]; POLR1C (IntAct) [PMID 14681455, 33558764, 35133940]; POLR1D (IntAct) [PMID 14681455, 33558764, 35133940]; POLR2E (IntAct) [PMID 14681455, 33558764, 35133940]; POLR2F (IntAct) [PMID 14681455, 33558764, 35133940]; POLR2H (IntAct) [PMID 14681455, 33558764, 35133940]; POLR2K (IntAct) [PMID 14681455, 33558764, 35133940]; POLR2L (IntAct) [PMID 14681455, 33558764, 35133940]; POLR3A (IntAct) [PMID 14681455, 33558764, 35133940]; POLR3B (IntAct) [PMID 14681455, 33558764, 35133940]; POLR3C (IntAct) [PMID 14681455, 33558764, 35133940]; POLR3D (IntAct) [PMID 14681455, 33558764, 35133940]; POLR3E (IntAct) [PMID 14681455, 33558764, 35133940]; POLR3F (IntAct) [PMID 14681455, 33558764, 35133940]; POLR3G (IntAct) [PMID 14681455, 33558764, 35133940]; POLR3GL (IntAct) [PMID 14681455, 33558764, 35133940]; POLR3K (IntAct) [PMID 14681455, 33558764, 35133940].